Organism: Bos taurus
Source: Gene Ontology annotations
Aspect: biological process
Evidence codes: IEA electronic annotation

Genes annotated directly (1):
- TARBP2 (TARBP2 subunit of RISC loading complex): involved in, IEA

GO term: regulation of siRNA processing
Any process that modulates the frequency, rate or extent of siRNA processing.
Identifier: GO:0070921
Synonyms: regulation of chromatin silencing by small RNA, production of siRNA; regulation of production of siRNA involved in chromatin silencing by small RNA; regulation of production of siRNA involved in RNA interference; regulation of RNA interference, production of siRNA
Parent terms: is a regulation of regulatory ncRNA processing
Regulates: regulates siRNA processing
